# Turcot syndrome

Organism: Homo sapiens
Source: Enrichr library Rare Diseases AutoRIF Gene Lists
Set type: genes associated with a disease
Resource: https://amp.pharm.mssm.edu/geneshot/

Genes (67):
SMARCA4 SUFU FAP POT1 KRAS DMBT1 SMARCB1 EGFR LZTR1 PIK3CA MSH3 ACVR1 SMARCA2 AGT PTPN11 PGR NKX2-1 PAX8 CDKN2A MLH3 MGMT HP NF1 CTNNB1 PMS2CL
PDCD1 MMUT CBL POLD1 GAN E2F4 APC CD274 C2 MSH6 PMS1 NSF MEN1 TP53 BIK NF2 AXIN1 PMS2 PTEN ANG MTOR SHH MSH2 MUTYH CEACAM5
MBD4 MKI67 NODAL MLH1 GAPDH KY IDH1 GCA BRAF ASL POLE ARID1A BAX CDX2 ERBB2 MAML2 CHEK2
